# Microglial cell, Cortex

Organism: Homo sapiens
Source: CellMarker 2.0
Tissue: Cortex
Condition: normal

Marker genes (5):
- CSF3R (colony stimulating factor 3 receptor): experiment (PMID 32826893)
- CX3CR1 (C-X3-C motif chemokine receptor 1): experiment (PMID 31456032)
- IL1A (interleukin 1 alpha): experiment (PMID 31456032)
- PLXDC2 (plexin domain containing 2): experiment (PMID 32826893)
- TLR2 (toll like receptor 2): experiment (PMID 31456032)

Cell Ontology: CL:0000129
Papers: The TMEM106B FTLD-protective variant, rs1990621, is also associated with increased neuronal proportion. Acta neuropathologica 2019 (PMID 31456032) | A single-cell atlas of the human substantia nigra reveals cell-specific pathways associated with neurological disorders. Nature communications 2020 (PMID 32826893)
